# Prader-Willi syndrome

Organism: Homo sapiens
Source: DISEASES (Jensen lab), knowledge channel; confidence from 1 to 5

A chromosomal disease that is characterized by weak muscle tone, feeding difficulties, poor growth, and delayed development. Beginning in childhood, affected individuals develop an insatiable appetite, which leads to chronic overeating and obesity.

Genes annotated directly (2):
- OCA2 (OCA2 melanosomal transmembrane protein): confidence 5, MedlinePlus
- AANAT (aralkylamine N-acetyltransferase): confidence 5, MedlinePlus

Identifier: DOID:11983
Synonyms: Labhart Willi Prader Fanconi syndrome; Labhart Willi Syndrome; Prader Labhart Willi Syndrome; PWS; Royer's Syndrome; Royers Syndrome
Parent terms: is a chromosomal disease; is a intellectual disability; is a syndrome; is a Multiple Abnormalities; is a obesity
